Organism: Rattus norvegicus
Source: Rat Genome Database disease ontology annotations
Evidence codes: ISO sequence orthology; ISS sequence or structural similarity

Genes annotated directly (1):
- Dzip1 (DAZ interacting zinc finger protein 1): ISO from OMIM; ISO from ClinVar PMID:25741868; ISS from MouseDO

Disease: spermatogenic failure 47
A spermatogenic failure characterized by asthenoteratospermia,reduced sperm concentrations, and immotile spermatozoa with short or absent flagella as well as centriolar abnormalities that has material basis in homozygous or compound heterozygous mutation in the DZIP1 gene on chromosome 13q32.1.
Identifier: DOID:0112175
Synonyms: SPGF47
Parent terms: is a autosomal recessive disease; is a spermatogenic failure
